Disease: chronic myeloid leukemia
Species: Homo sapiens
Database: Alliance of Genome Resources disease annotations
Description: A myeloid leukemia that is characterized by over production of white blood cells.
Identifier: DOID:8552
Synonyms: chronic granulocytic leukaemia; chronic granulocytic leukemia; chronic granulocytic leukemias; chronic myelocytic leukemia; chronic myelocytic leukemias; chronic myelogenous leukaemia
Parent terms: is a myeloid neoplasm; is a myeloid leukemia
Child terms with annotated genes: familial chronic myelocytic leukemia-like syndrome (1)
Evidence codes: IAGP association of genotype and phenotype; IDA direct assay; IEA electronic annotation; IEP expression pattern; IGI genetic interaction; IMP mutant phenotype

Associated genes (60):
- DNMT3A (DNA methyltransferase 3 alpha): marker, IEP PMID:11222358
- STAT5A (signal transducer and activator of transcription 5A): marker, IEP PMID:31952546
- DNMT1 (DNA methyltransferase 1): marker, IEP PMID:11222358
- VEGFA (vascular endothelial growth factor A): implicated, IAGP PMID:19141860
- TGFB1 (transforming growth factor beta 1): marker, IEP PMID:29951173
- HLA-DQA1 (major histocompatibility complex, class II, DQ alpha 1): implicated, IAGP PMID:17893434; IAGP PMID:17387388
- SMAD4 (SMAD family member 4): marker, IEP PMID:29951173
- ABCG2 (ATP binding cassette subfamily G member 2 (JR blood group)): implicated, IAGP PMID:26250462; IAGP PMID:24581936; IAGP PMID:24123600
- HES1 (hes family bHLH transcription factor 1): implicated via orthology, IEA based on Hes1 (Rno)
- SH2B3 (SH2B adaptor protein 3): implicated via orthology, IEA based on Sh2b3 (Mmu)
- CHORDC1 (cysteine and histidine rich domain containing 1): implicated via orthology, IEA based on Chordc1 (Mmu)
- ABCB1 (ATP binding cassette subfamily B member 1): implicated, IAGP PMID:24581936; IAGP PMID:26250462
- NCSTN (nicastrin): implicated via orthology, IEA based on Ncstn (Mmu)
- PRAME (PRAME nuclear receptor transcriptional regulator): marker, IEP PMID:20838376
- MTHFR (methylenetetrahydrofolate reductase): implicated, IAGP PMID:17156840
- CD40 (CD40 molecule): marker, IEP PMID:16527350
- GAB2 (GRB2 associated binding protein 2): marker, IEP PMID:22858987
- BCR (BCR activator of RhoGEF and GTPase): marker, IEP PMID:19344397; IEP PMID:12613514 | implicated, IAGP PMID:7683349; IAGP PMID:2683759; IAGP PMID:3101769; 4 more
- MEIS3P2 (Meis homeobox 3 pseudogene 2): implicated via orthology, IEA based on CUP9 (Sce)
- E2F1 (E2F transcription factor 1): marker, IEP PMID:26460262
- SRSF1 (serine and arginine rich splicing factor 1): marker, IEP PMID:23228155
- ABCC2 (ATP binding cassette subfamily C member 2): implicated, IAGP PMID:25060527
- FAS (Fas cell surface death receptor): implicated, IAGP PMID:26563376
- FCGR2A (Fc gamma receptor IIa): marker, IEP PMID:8632671
- NQO1 (NAD(P)H quinone dehydrogenase 1): implicated, IAGP PMID:16235982
- AGT (angiotensinogen): marker, IEP PMID:19761684
- CD36 (CD36 molecule (CD36 blood group)): marker, IEP PMID:8555064
- IL1RN (interleukin 1 receptor antagonist): marker, IEP PMID:7949186
- PECAM1 (platelet and endothelial cell adhesion molecule 1): marker, IEP PMID:16521495
- ABL1 (ABL proto-oncogene 1, non-receptor tyrosine kinase): implicated, IAGP PMID:3021820; IGI PMID:25133686; IMP PMID:21481795; 4 more | marker, IEP PMID:19344397
- EZH2 (enhancer of zeste 2 polycomb repressive complex 2 subunit): marker, IEP PMID:27070757
- USP15 (ubiquitin specific peptidase 15): marker, IEP PMID:31952546
- MIR150 (microRNA 150): marker, IEP PMID:21501493
- IL10 (interleukin 10): implicated, IAGP PMID:20305143
- DNMT3B (DNA methyltransferase 3 beta): marker, IEP PMID:11222358
- XRCC1 (X-ray repair cross complementing 1): implicated, IAGP PMID:26250462
- TERT (telomerase reverse transcriptase): marker, IEP PMID:15068898
- SIPA1 (signal-induced proliferation-associated 1): implicated via orthology, IEA based on Sipa1 (Mmu)
- HLA-DQB1 (major histocompatibility complex, class II, DQ beta 1): implicated, IAGP PMID:17893434
- FGFR3 (fibroblast growth factor receptor 3): marker, IEP PMID:14562121
- CDKN2A (cyclin dependent kinase inhibitor 2A): marker, IEP PMID:16533530
- GFI1 (growth factor independent 1 transcriptional repressor): marker, IEP PMID:23411466; IEP PMID:19887785
- GFI1B (growth factor independent 1B transcriptional repressor): marker, IEP PMID:19360458
- CYP1A1 (cytochrome P450 family 1 subfamily A member 1): implicated, IAGP PMID:26464823
- HMOX1 (heme oxygenase 1): marker, IEP PMID:22139798
- FASLG (Fas ligand): implicated, IAGP PMID:26563376
- CRKL (CRK like proto-oncogene, adaptor protein): implicated, IDA PMID:17900686
- MDM2 (MDM2 proto-oncogene): implicated, IAGP PMID:23818300
- IL1B (interleukin 1 beta): marker, IEP PMID:7949186
- ACE (angiotensin I converting enzyme): marker, IEP PMID:19761684
- AKT1 (AKT serine/threonine kinase 1): implicated, IDA PMID:17900686
- ERCC2 (ERCC excision repair 2, TFIIH core complex helicase subunit): implicated, IAGP PMID:25311495; IAGP PMID:24955348
- ERCC1 (ERCC excision repair 1, endonuclease non-catalytic subunit): implicated, IAGP PMID:22821389
- TGIF2 (TGFB induced factor homeobox 2): implicated via orthology, IEA based on CUP9 (Sce)
- CASP6 (caspase 6): marker, IEP PMID:31952546
- BCL2L1 (BCL2 like 1): implicated, IDA PMID:20728382
- TCN2 (transcobalamin 2): marker, IEP PMID:1059479
- CDKN1B (cyclin dependent kinase inhibitor 1B): marker, IEP PMID:20200561
- TGIF2LX (TGFB induced factor homeobox 2 like X-linked): implicated via orthology, IEA based on CUP9 (Sce)
- CYP3A5 (cytochrome P450 family 3 subfamily A member 5): implicated, IAGP PMID:21039054; IAGP PMID:19584153; IAGP PMID:23394475

Shown not to apply (1):
- GPX1 (glutathione peroxidase 1): not implicated, IAGP PMID:25436036

Further genes annotated to more specific terms (1):
- IRF8 (interferon regulatory factor 8)
